microRNA set: RS1
Species: Homo sapiens
Database: miEAA, miRTarBase mature

microRNAs (36):
hsa-miR-424-5p, hsa-miR-4524a-5p, hsa-miR-4744, hsa-miR-6853-3p, hsa-miR-6838-5p, hsa-miR-195-5p, hsa-miR-7157-5p, hsa-miR-103b, hsa-let-7a-3p, hsa-let-7b-3p, hsa-miR-107, hsa-miR-664a-3p, hsa-miR-503-5p, hsa-miR-98-3p, hsa-miR-16-5p, hsa-miR-4789-5p, hsa-miR-4311, hsa-miR-1206, hsa-miR-4801, hsa-miR-1185-1-3p, hsa-miR-4731-3p, hsa-miR-15a-5p, hsa-miR-4524b-5p, hsa-miR-4719, hsa-miR-15b-5p,
hsa-miR-1185-2-3p, hsa-let-7f-1-3p, hsa-miR-4310, hsa-miR-103a-3p, hsa-miR-497-5p, hsa-let-7f-2-3p, hsa-miR-376a-3p, hsa-miR-1276, hsa-miR-646, hsa-miR-376b-3p, hsa-miR-583
